epithelial cell proliferation
Mus musculus, Gene Ontology annotations

The multiplication or reproduction of epithelial cells, resulting in the expansion of a cell population. Epithelial cells make up the epithelium, the covering of internal and external surfaces of the body, including the lining of vessels and other small cavities. It consists of cells joined by small amounts of cementing substances.

Identifier: GO:0050673
Parent terms: is a cell population proliferation
Child terms with annotated genes: endothelial cell proliferation (32); mammary gland epithelial cell proliferation (14); keratinocyte proliferation (19); type B pancreatic cell proliferation (14); urothelial cell proliferation (1); Sertoli cell proliferation (7); epithelial cell proliferation involved in lung morphogenesis (3); epithelial cell proliferation involved in salivary gland morphogenesis (7); epithelial cell proliferation involved in prostate gland development (1); hepatocyte proliferation (8); melanocyte proliferation (5); sebum secreting cell proliferation (1); cholangiocyte proliferation (2); epithelial cell proliferation involved in renal tubule morphogenesis (5)
Aspect: biological process
Evidence codes: IBA biological aspect of ancestor; IDA direct assay; IEA electronic annotation; IGI genetic interaction; IMP mutant phenotype; ISO sequence orthology; ISS sequence or structural similarity

Genes annotated directly (24):
- Retnlb (resistin like beta): involved in, IBA
- Cldn18 (claudin 18): involved in, IMP PMID:29400695
- Nrbp1 (nuclear receptor binding protein 1): involved in, IMP PMID:22510880
- Fgf10 (fibroblast growth factor 10): involved in, IEA; ISO
- Psen1 (presenilin 1): acts upstream of or within, IGI with Ncstn PMID:17913918
- Col8a2 (collagen, type VIII, alpha 2): acts upstream of or within, IGI with Col8a1 (occurs in cornea epithelium) PMID:16051690
- Ncstn (nicastrin): acts upstream of or within, IGI with Psen1 PMID:17913918; IMP PMID:17913918
- Fam3d (FAM3 metabolism regulating signaling molecule D): acts upstream of or within, IMP (occurs in gut mucosa) PMID:33219235
- Hgf (hepatocyte growth factor): acts upstream of or within, IDA PMID:12130561; IDA PMID:15314156
- Pura (purine rich element binding protein A): acts upstream of or within, IMP PMID:12972605
- Errfi1 (ERBB receptor feedback inhibitor 1): acts upstream of or within, IMP PMID:25976672; IMP PMID:28925396; IMP PMID:29843645
- Fabp7 (fatty acid binding protein 7, brain): involved in, ISO
- BC004004 (cDNA sequence BC004004): involved in, ISS; IEA; ISO
- Kit (Kit proto-oncogene receptor tyrosine kinase): involved in, ISO; IEA
- Alms1 (ALMS1, centrosome and basal body associated): acts upstream of or within, IMP (occurs in renal cortex) PMID:17206865
- Retnla (resistin like alpha): involved in, IBA
- Retnlg (resistin like gamma): involved in, IBA
- Mki67 (antigen identified by monoclonal antibody Ki 67): acts upstream of or within, IDA PMID:33129760
- Yap1 (yes-associated protein 1): involved in, IMP PMID:29400695
- Jund (jun D proto-oncogene, AP-1 transcription factor subunit): involved in, IEA
- Hnf1b (HNF1 homeobox B): acts upstream of or within, IMP PMID:15647252
- Col8a1 (collagen, type VIII, alpha 1): acts upstream of or within, IGI with Col8a2 (occurs in cornea epithelium) PMID:16051690
- Lgr4 (leucine-rich repeat-containing G protein-coupled receptor 4): acts upstream of or within, IMP PMID:16406039
- Fbxo30 (F-box protein 30): acts upstream of or within, IMP PMID:27117404

Further genes annotated to more specific terms (107):
Acvr2a, Adk, Apoa1, Areg, Bad, Bax, BC028528, Bcl2l2, Bglap, Bglap2, Bmp4, Bmper, Bmpr2, Btrc, Calca, Capsl, Ccn3, Ccnd1, Cd34, Cdh13, Cdkn1a, Cdkn2a, Cebpb, Cfap100, Chuk,
Clec12b, Dlg1, Epha2, Ereg, Ern1, Esr1, Esr2, Fam222a, Fam3c, Fap, Fermt1, Fgfr2, Fgl1, Fshb, Fshr, Fst, Gabrb3, Hmgb1, Id2, Igfbp3, Igfbp4, Igfbp5, Il17a, Il6, Irf6,
Itgb1bp1, Klk8, Krt2, Lgr5, Lipa, Loxl2, Map2k1, Map2k2, Mapk1, Med1, Mef2c, Mmp14, Mtss1, Nfkbiz, Nkx3-1, Nkx6-1, Notch2, Nppb, Nrarp, Or51e2, Pdgfb, Pik3cb, Ppard, Prdm1, Prkx,
Prok1, Prok2, Prox1, Ptch1, Rps6ka1, Scarb1, Sdr16c5, Sema5a, Serpinb1a, Serpinb1b, Serpinb1c, Shh, Sidt2, Slurp2, Sox9, Stat6, Tbx2, Tcf19, Tek, Tfap2c, Tgfa, Tgfbr1, Thap1, Tnf, Tnfsf11,
Trp63, Vegfa, Vstm4, Wnt16, Wnt5a, Xbp1, Zeb2
